GO term: cell periphery
Species: Xenopus laevis
Database: Gene Ontology annotations
Description: The broad region around and including the plasma membrane of a cell, encompassing the cell cortex (inside the cell), the plasma membrane, and any external encapsulating structures.
Identifier: GO:0071944
Parent terms: is a cellular anatomical structure
Child terms with annotated genes: plasma membrane (2713); cell cortex (77)
Aspect: cellular component
Further genes annotated only to more specific terms: 2736
Evidence codes: IEA electronic annotation

Genes annotated directly: located in, IEA (30):
cask.L, cask.S, ccn2.L, cdc42.L, cdc42.S, dbn1.L, dbn1.S, dst.L, exoc2.L, exoc8.S, itgb1bp1.S, nid1.L, nid1.S, nid2.L, nid2.S, ptk2b.L, slc24a3.S, slc24a4.L, slc24a4.S, tacr1.L, tacr1.S, tacr3.L, tacr3.S, tecta.L, tecta.S,
tectb.L, tectb.S, tgfbi.L, utrn.L, vn2r1.S
